ZNF646 (zinc finger protein 646)
Homo sapiens, ChEA3 tissue library, cervix

Content: genes co-expressed with the factor in samples of this tissue

Co-expressed genes (300):
ZNF687, VWA5B2, KAZALD1, NECAB3, JMJD4, FASTKD4, ZBTB48, DNAAF8, ARMC7, HSD17B1, BRD2, MEPCE, ACTL10, C9orf50, LRRC14, PRSS53, BCAN, CYP2T1P, TMPRSS9, TRMT61A, AGRP, CPSF4, TARBP2, TRAPPC14, TRIM11,
SPHK2, PRMT2IP, SHARPIN, TLE3, GMPPB, TMEM150A, SPSB2, MUS81, LSMEM2, SNAP47, HCRTR1, OBSCN-AS1, HPS6, AP5B1, FREY1, ACP4, MST1, TIGD5, THAP7, ZNF335, ZNF8-ERVK3-1, MAP3K11, ZNF500, FCSK, IER2,
C22orf15, N4BP3, NLE1, LRRC8E, H2AC11, CTC-398G3.1, HEXIM2, TUT1, JUNB, GRAPL, POLL, FLAD1, BBC3, PCNX3, MAMDC4, LENG9, TAS1R3, H2AC25, GLI4, AARS2, TEX22, BCAR1, DNAJB12, EME2, GRK6,
KRABD3, RBM14, MIB2, POLM, TBL3, ATP4A, E4F1, SNX32, H2AC12, DENND4B, PYCR3, H2BC8, WDR24, TRAF2, NAGS, CARS2, CTRB2, ARMC5, EGLN2, TPRA1, MYRF, CA15P1, FAAP100, C20orf144, CHPF2,
PRAP1, CDT1, DRG2, RCE1, MYL5, ABHD17A, OVOL3, C19orf25, PPP1R10, TMEM184A, TRAF4, KB-226F1.4, DDX11L1, H2AC4, FBXL9P, ARRDC1, ZFPM1, PEX16, ABTB2, ABHD14A-ACY1, SLC16A3, ZNF276, SH2D6, AP5Z1, UBALD1,
YJU2B, GPR137, ZNF707, PPP1R35, GPT, DXO, SLC25A47, PEX6, PHB2, PNKP, SLC39A13, SLC16A11, DUS1L, PLEKHG4, NT5C, CHAC1, ANKRD9, RELT, RIMBP3, FASTK, ASB6, RP11-793H13.10, TSSC4, THOC6, CAPN10,
BRPF1, LZTR1, H4C2, C19orf67, SLC7A10, ENPP7, HCFC1, SMPD2, ATXN7L2, RAB26, H4C16, RNASEH2C, ZNF324B, RNF123, BRD1, APBA3, NOL6, ZNF668, PANK4, ABHD16B, H4C5, FSCN2, H3C8, CCDC78, NFKB2,
BRAT1, HSF1, ACBD4, CSNK1D, C8orf82, SLC25A10, LENEP, AMBRA1, ATRIP, B3GALT6, HCFC1R1, H2AC21, RHOT2, H2AC8, MCRIP2, DCDC2B, ZNF213, NDOR1, CAMTA2, LRFN4, MIIP, ACY1, H2AC7, HAGHL, DALRD3,
RP11-184B22.2, TUBB8P1, RP11-216N14.5, RP11-429A20.2, PUSL1, PKMYT1, H2AC13, DPH7, RECQL5, RP11-216L13.21, TEDC2, SSC4D, SLC33A2, TAF1C, H2AC14, ZNF263, TNS2, DNASE1L2, SACK1G, CHTF18, TPGS1, TMEM234, PSMD8P1, ABHD8, ENTPD8,
NTN3, DUS3L, LINC03040, PMS2P2, MZF1, CIMIP2A, WDR4, H2BC15, CTU2, TNFRSF12A, CASKIN2, RXFP4, AEN, PROB1, TEDC1, PLD4, ASPSCR1, AJM1, TBX10, PIGQ, H3C1, METRN, TONSL, ATP5MFP1, POLG,
AANAT, MED22, ANKS3, RP11-295D4.7, FUT7, PITPNM2, PEX11G, C15orf62, IFRD2, ZNF575, PIM3, USP19, KLHL17, HDAC7, SLC26A6, ZNF354B, SLC4A2, DVL2, CAPN15, PKN3, H2AC6, RNF207, NAPRT, MAPK7, MLST8,
RPTOR, SLC26A1, SLC66A1, TMCO6, WDR90, SMAD6, H1-5, ZC3H3, SOCS3, TP53I13, AC000078.5, GPS1, H2BC20P, CTDSP1, RP11-727F15.14, ARFGAP1, LOXL3, TMEM115, AMDHD2, CIMAP1B, SLC25A39P1, INTS5, ARFRP1, IL17C, NUBP2
